# metathoracic tarsal segment 5

Organism: Drosophila melanogaster
Source: FlyBase phenotype annotations (phenotypic class, or the anatomical structure affected)

Fifth tarsal segment of the metathoracic leg. Proximally it articulates with the tarsal segment 4, and distally it with the pretarsus.

Genes whose perturbation gives this phenotype (4):
- kis (kismet): kis<1> (somatic clone) PMID:10021337; kis<S> (somatic clone) PMID:10021337
- sno (strawberry notch): sno<71e3> (heat sensitive) PMID:8287794; sno<7> PMID:8287794; sno<71e1> PMID:8287794
- ex (expanded): ex<e1> PMID:8269855
- bab1 (bric a brac 1): bab1<PR24> PMID:7910551; bab1<PR10> PMID:7910551

Identifier: FBbt:00004718
Synonyms: T3 tarsal segment 5
Parent terms: is a metathoracic tarsal segment; is a tarsal segment 5
